Curated Gene Ontology annotations of one organism
Evidence codes: ISS sequence or structural similarity

cytoplasm (cellular component, GO:0005737)
- dnaN (Beta sliding clamp): located in, ISS

Organism: Buchnera aphidicola (Rhopalosiphum padi)
